Organism: Caenorhabditis elegans
Source: Gene Ontology annotations
Aspect: molecular function
Evidence codes: IEA electronic annotation

Genes annotated directly (1):
- ufc-1 (Ubiquitin-fold modifier-conjugating enzyme 1): enables, IEA

GO term: UFM1 conjugating enzyme activity
Isoenergetic transfer of UFM1 from one protein to another via the reaction X-UFM1 + Y = Y-UFM1 + X, where both the X-UFM1 and Y-UFM1 linkages are thioester bonds between the C-terminal amino acid of UFM1 and a sulfhydryl side group of a cysteine residue.
Identifier: GO:0061657
Parent terms: is a ubiquitin-like protein conjugating enzyme activity; is a UFM1 transferase activity
